# 5S class rRNA transcription by RNA polymerase III

Organism: Drosophila melanogaster
Source: Gene Ontology annotations
Aspect: biological process
Evidence codes: IBA biological aspect of ancestor; ISS sequence or structural similarity

The synthesis of 5S ribosomal RNA (rRNA), or an equivalent rRNA, from a DNA template by RNA polymerase III (Pol III), originating at a type 1 RNA polymerase III promoter.

Genes annotated directly (4):
- CG8950 (uncharacterized protein): involved in, ISS
- l(2)37Cd (lethal (2) 37Cd): involved in, IBA
- CG42588 (uncharacterized protein): involved in, IBA
- CG7099 (uncharacterized protein): involved in, IBA

Identifier: GO:0042791
Synonyms: 5S rRNA transcription
Parent terms: is a transcription by RNA polymerase III; is a rRNA transcription
